Phenotype: increased grooming behavior
Species: Rattus norvegicus
Database: Rat Genome Database, Mammalian Phenotype annotations
Description: increased amount of time spent cleaning and/or keeping outward appearance tidy (self, mate or offspring)
Identifier: MP:0001441
Synonyms: increased grooming behaviour
Parent terms: is a abnormal grooming behavior

Genes whose perturbation gives this phenotype (4):
- Nmb (neuromedin B): PMID:7823417
- Cacna1c (calcium voltage-gated channel subunit alpha1 C): PMID:30902660
- Adcy3 (adenylate cyclase 3): PMID:39632398; PMID:40492272
- Nlgn3 (neuroligin 3): PMID:24773431
